PMC9538974-JCB 202111137 TableS3.xlsx-AD16 EX527 Down Genes GO BP-Unnamed 73
Homo sapiens, Enrichr library Rummagene signatures

Study: PMC9538974
Set type: gene sets mined from supplementary tables of open-access papers
Resource: https://rummagene.com/

Labelled down (16):
THY1, PRDX3, IGFBP5, ANGPT2, GGT7, FZD4, ECHS1, RDH14, NPY2R, APELA, SCUBE3, LFNG, TRABD2B, PIK3IP1, PDE3A, ASPN
